Oligodendrocytes, Striatal
Mus musculus, singleCellBase

Papers: Cell Type-Specific Transcriptomics Reveals that Mutant Huntingtin Leads to Mitochondrial RNA Release and Neuronal Innate Immune Activation
Tissue: Striatal

Markers, PMID 32681824 (1):
- Mog (myelin oligodendrocyte glycoprotein)
